Kinase: IRAK1 (interleukin 1 receptor associated kinase 1)
Species: Homo sapiens
Database: KEA3, PIPs library
Content: binding partners predicted by PIPs

Interacting proteins (48):
DUSP4, RPS10, DUSP1, CALM2, MAP2K1, PARD6G, RPS6KA3, DUSP6, PARD6A, SMAD3, PSMD12, CASP9, CFLAR, STAT5A, CASP1, DAPK1, SMAD2, STAT5B, MKNK1, STUB1, LYN, RAF1, TNFRSF1A, PIK3R2, FADD,
NR4A2, CASP2, MYD88, RPS6KA2, HSF1, NRAS, TGFBR1, THOC1, SYK, STAT1, JUN, RIPK1, CASP8, MAP2K2, DUSP10, CIITA, EPRS1, FYN, TRADD, SMC3, PPID, FRS3, IKBKE
